# hsa-miR-4515

Organism: Homo sapiens
Source: Harmonizome dataset TargetScan Predicted Nonconserved microRNA Targets
Set type: microRNA
Association: target gene-microRNA associations predicted using nonconserved miRNA seed sequences
Measurement: association by computational motif search

Genes (391):
PTER, GPR65, PPM1N, PSMC2, SPANXN1, CEP78, NFKBIZ, LRRFIP2, FSD1L, RAPGEF6, SPANXN5, USB1, FILIP1L, TBL3, DCAF12L2, INTS6, TCP11L2, ZFPM2, GOLGA8B, TTF2, PSMA3, CPED1, IFNA21, GGT5, TRPM2,
CTNNA1, CCDC47, ELMO2, LAMC1, ITGA11, HYAL1, GALM, SNUPN, OLIG1, HEMK2, RFC1, ST6GALNAC1, LGI1, DNAJB3P, DMTN, KCNMB1, SEC14L4, PAPLN, SP1, GOLGA6L9, MYPN, KLHL12, RAPGEF5, DOCK8-AS1, GLG1,
WDR72, IPO4, CLDN8, MCAT, RAB35, KRT4, BORCS5, MARF1, GABRG1, PMF1, IL18RAP, DCK, LAG3, C10orf88, ZNF155, ALG1, AGPAT3, REM2, MATCAP1, EEIG1, APLN, ATP4A, ANAPC16, C6orf120, CDH23,
SRR, FAM161B, GADL1, CT62, FBLN1, CRB2, C11orf52, PAQR5, SUMF1, ZNF580, PROSER2, C10orf105, GRB7, CPN2, MCAM, XRCC2, KRT81, IL1RN, SHROOM1, RAB36, PLCD3, RNF121, DSC2, MIEN1, PDK2,
CSRNP3, DNAJB1, SLC17A7, LRRC28, ROGDI, ADCY2, ERP29, WFDC13, PPP1R17, ANGEL1, CAP1, CX3CR1, FRMPD4, CT55, TJAP1, XPO5, MOXD1, ELL, WDR48, PLOD1, SLC6A17, OTUB2, TSHR, SEL1L, GUCA1A,
RCN1, SV2B, PODNL1, TRAK1, ATP2B4, KDM4A, CCDC125, COL9A2, VPS37C, PAIP2, IGDCC4, GEN1, CLHC1, MYO1D, SLITRK2, HOXB4, CLCN6, FCHSD1, TADA3, SH2D4A, VPS13B, RAB33B, SH3PXD2B, FKBP4, GREB1,
BOK, TBC1D24, RIC1, COMMD8, ARCN1, CLIP2, RRP7A, DACT1, WLS, ARHGAP24, ZNF100, SIRPB1, EEFSEC, NXPH4, BYSL, EGFR, USP25, RORC, MVB12B, PDE4B, LGI3, LRRN4CL, NR1H2, KCNC4, ELL2,
S1PR2, ABAT, PPME1, STPG1, CCDC102A, PMP22, ADAT2, LIF, MAOA, PAFAH1B2, GAS2L1, CHRNA1, BEX4, TSLP, CXCR1, FBXO31, AFAP1L2, ARL10, SMYD4, ZNF676, TACC1, ERH, MGLL, CBARP, ARL8B,
DCC, SHISA5, FYRD1, P2RY6, KHDRBS3, LAPTM5, BCO1, ZBTB14, ST8SIA3, KCNN3, C1orf226, NLRC5, FIGNL2, CFLAR, ZNF648, AMFR, NAT10, SPRING1, CARNS1, HOXB1, NUTM2D, PCNX3, PLEKHH1, DCP2, ZNF799,
CCDC3, NFAM1, JPH2, PRICKLE1, ALPK3, RNLS, ALDH5A1, ZNF335, MAP7D3, TACR3, LRRC58, HPS1, TMEM115, RFNG, DPP6, BCL2L1, SRCIN1, JADE1, NHSL3, HRNR, IL36B, PHF8, ZNF497, NLRP1, REXO4,
CRH, PHF20L1, UNG, TRIM62, ITPK1, AKT3, SNCA, GLE1, KCNG4, CHMP1A, RAX, CRYM, CD19, SLC75A1, CCDC174, HS1BP3, ORAI3, SLITRK1, RRM2, TIMP2, TAF1, ARFGEF1, PPP1R12B, MGAT4A, ESPNL,
KRT72, ATOH7, SIGLEC5, ZNF714, ZNF443, PCK2, CHCHD4, SLC25A22, ACSF3, RCOR1, ADGRG7, HRH2, ZNF701, SCNM1, DENND4B, PRR3, PADI2, MYO1F, MGAT5B, TBC1D1, ARL4A, CDC42SE2, PHLDB1, ZNF138, TNFAIP8L2-SCNM1,
NIPSNAP1, ARHGAP42, USP36, IYD, MYORG, DGKQ, DENND3, PRDM6, CHRNA7, CNR2, DLC1, INF2, KLK10, PATZ1, AGO3, KIAA0930, RUFY3, NDUFB5, BRF2, SH3BP5L, KIF4B, SLC16A2, NUDT8, TSNAXIP1, GPATCH2L,
ACTR3, VNN1, PLAGL2, RASL10A, ME1, TRIM58, CHRM5, SEPTIN3, CR1, DVL3, JAG2, BCL2L11, PTPN9, XPNPEP3, NISCH, KIAA1671, KRABD5, CD3E, ADGRF3, MAP2K4, PTPDC1, GPX2, MPC2, RAPGEF2, DENND10,
JADE2, RUFY4, PML, ARHGAP20, HK1, MACF1, RIPOR2, TRIM14, TBPL1, UGT3A2, SERTAD1, OPCML, IPCEF1, LZTR1, CHSY1, DACH1, TBXT, GNAO1, SET, EMX1, ZBTB5, CCNQ, IRX3, FXN, ODF2,
TCEAL5, TAOK2, BAG4, UGT3A1, SLC23A2, NRCAM, PSME3IP1, CRIP3, PICALM, ENTR1, OR7D2, MSR1, GSTM2, TRIM39, LYSET, CLSTN3

Link: http://www.targetscan.org/cgi-bin/targetscan/vert_70/targetscan.cgi?mirg=hsa-miR-4515
